Organism: Mus musculus
Source: RegNetwork

Targets (113):
4930517O19Rik, Abhd2, Adcy1, Akap9, Ap1ar, App, Ascc3, Atpaf1, Atxn1l, Baz2a, Brat1, C78339, Cacnb3, Ccdc32, Cdk7, Cep85, Cisd1, Coa4, Ctdspl, Ctsc, Cxcl3, Cyp26b1, Dcaf10, Ddhd2, Dhdds,
Dnaaf9, Dnajb11, Dolpp1, Eddm3b, Edem3, Elf1, Elfn1, Epdr1, Erlin1, Ero1b, Etv3, Fbxl19, Fcrl1, Fgf10, Fgfr3, Fmod, Fxr2, Fzd5, Fzd8, Grhl1, Gria4, Hnrnpu, Hoxa1, Hoxd4, Hs3st2,
Hs3st3b1, Hsp90b1, Igf1r, Imp4, Impdh1, Insm1, Itga3, Kbtbd8, Lrrc41, Map2k6, Mbnl1, Mia2, Minpp1, Mkx, Mtmr3, Mtor, Nckap5l, Nfe2l1, Nkap, Nox4, Nts, Nup58, Orc4, Pithd1, Pknox1,
Pmis2, Pnpla6, Ppfia3, Prickle1, Ptpro, Rasl11b, Raver2, Rbm24, Rptn, Rtl6, Scpep1, Sema3g, Shc4, Sim1, Skp1, Smad7, Smarca5, Snx12, Sox5, Sucla2, Taok1, Tenm4, Thsd4, Tlcd5, Tmem200a,
Tmem63c, Tmem98, Tnf, Trib1, Trib2, Ttc28, Ttc39a, Uhrf2, Vps37c, Zbtb7a, Zfp827, Zic1, Zzef1

Regulator: mmu-miR-99a-5p
